Aplasia/Hypoplasia of the fovea (HP:0008060)
Homo sapiens, Enrichr library Human Phenotype Ontology

Set type: genes associated with a phenotype
Resource: http://www.human-phenotype-ontology.org/

Genes (9):
OCA2, GDF6, CACNA1F, PAX6, TYR, SLC38A8, ELP4, GDF3, MITF
